gallbladder disease
Homo sapiens, Alliance of Genome Resources disease annotations

A gastrointestinal system disease that is located in the gallbladder.

Identifier: DOID:0060262
Synonyms: gall bladder disease; Gall Bladder Diseases; gallbladder diseases
Parent terms: is a biliary tract disease
Child terms with annotated genes: cholelithiasis (9); opisthorchiasis (2); Gallbladder Neoplasms (40); Gallbladder Disease 1 (2)
Evidence codes: IAGP association of genotype and phenotype; IDA direct assay; IEP expression pattern; IMP mutant phenotype

Associated genes (27):
- GSTP1 (glutathione S-transferase pi 1): implicated, IAGP PMID:16760134
- MUC4 (mucin 4, cell surface associated): marker, IEP PMID:18397823
- RUNX3 (RUNX family transcription factor 3): implicated, IDA PMID:15471559
- MUC6 (mucin 6, oligomeric mucus/gel-forming (gene/pseudogene)): marker, IEP PMID:15260848
- ERCC2 (ERCC excision repair 2, TFIIH core complex helicase subunit): implicated, IAGP PMID:21283657
- TGFB1 (transforming growth factor beta 1): implicated, IAGP PMID:18571008
- OGG1 (8-oxoguanine DNA glycosylase): implicated, IAGP PMID:19266243; IAGP PMID:20564624
- MUC2 (mucin 2, oligomeric mucus/gel-forming): marker, IEP PMID:15260848
- IL4R (interleukin 4 receptor): marker, IEP PMID:18798553
- MUC1 (mucin 1, cell surface associated): marker, IEP PMID:10398137
- FASLG (Fas ligand): marker, IEP PMID:15968727
- PTGS2 (prostaglandin-endoperoxide synthase 2): implicated, IAGP PMID:19455278 | marker, IEP PMID:19606394
- NOS2 (nitric oxide synthase 2): marker, IEP PMID:14704000; IEP PMID:14991947
- THBS1 (thrombospondin 1): marker, IEP PMID:10427124
- FSCN1 (fascin actin-bundling protein 1): marker, IEP PMID:19259612
- MMP2 (matrix metallopeptidase 2): marker, IEP PMID:18665467
- MUC5AC (mucin 5AC, oligomeric mucus/gel-forming): marker, IEP PMID:15260848
- IL1B (interleukin 1 beta): implicated, IAGP PMID:18940468
- APC (APC regulator of Wnt signaling pathway): implicated, IDA PMID:15447999
- MUC16 (mucin 16, cell surface associated): marker, IEP PMID:17542293
- HGF (hepatocyte growth factor): implicated, IMP PMID:15118756
- NCAM1 (neural cell adhesion molecule 1): marker, IEP PMID:15100237
- NAT2 (N-acetyltransferase 2): implicated, IAGP PMID:20972438
- MET (MET proto-oncogene, receptor tyrosine kinase): marker, IEP PMID:19956499
- ERBB3 (erb-b2 receptor tyrosine kinase 3): implicated, IAGP PMID:24997986
- FGF2 (fibroblast growth factor 2): marker, IEP PMID:11478488
- MGMT (O-6-methylguanine-DNA methyltransferase): marker, IEP PMID:18158568 | implicated, IAGP PMID:18708406

Further genes annotated to more specific terms (47):
ABCB4 ABO ACE ACTR3 ANTXR1 APOB APOE AXIN2 BIRC3 BUB1B CALR CCKAR CCR5 CDK1 CFL1 CFTR CLPTM1L CYP17A1 CYP1A1 DDR2 DPYD EGF GLI1 GPX3 GSTM1
IFITM1 IL10 JUNB KEAP1 LRP1B MIR155 MIR192 MTUS1 PLA2G2A POT1 PTCH1 RAC1 RBP4 RICTOR SMAD4 TERT TGFA TJP1 TYMP UBR5 UGT1A1 XRCC1
